Organism: Pseudomonas aeruginosa PAO1
Source: Gene Ontology annotations
Aspect: biological process
Evidence codes: IBA biological aspect of ancestor; IMP mutant phenotype

Genes annotated directly (2):
- PA2033 (hypothetical protein): involved in, IBA
- tonB: involved in, IMP PMID:8704984

Further genes annotated to more specific terms (36):
- fepB (iron-enterobactin transporter periplasmic binding protein)
- fpvB (second ferric pyoverdine receptor FpvB)
- PA0151 (TonB-dependent receptor)
- pirA (outer membrane receptor FepA)
- fptA (Fe(III)-pyochelin outer membrane receptor)
- PA2289 (hypothetical protein)
- hasR (heme uptake outer membrane receptor HasR)
- femI (ECF sigma factor FemI)
- PA1302 (heme utilization protein)
- PA1322 (TonB-dependent receptor)
- fepG (ferric enterobactin transporter FepG)
- PA1365 (siderophore receptor)
- PA3268 (TonB-dependent receptor)
- oprC (copper transport outer membrane porin OprC)
- fepD (ferric enterobactin transporter FepD)
- PA4675 (TonB-dependent receptor)
- femA (ferric-mycobactin receptor FemA)
- PA1613 (hypothetical protein)
- PA0434 (hypothetical protein)
- phuR (heme/hemoglobin uptake outer membrane receptor PhuR)
- PA4897 (hypothetical protein)
- fecA (Fe(III) dicitrate transporter FecA)
- PA0781 (hypothetical protein)
- PA4156 (TonB-dependent receptor)
- pfeA (ferric enterobactin receptor)
- fiuA (ferrichrome receptor FiuA)
- PA2911 (TonB-dependent receptor)
- fpvA (ferripyoverdine receptor)
- foxA (ferrioxamine receptor FoxA)
- PA4707 (ABC transporter permease)
- PA2914 (ABC transporter permease)
- PA4514 (iron transport outer membrane receptor)
- PA4837 (hypothetical protein)
- fepC (ferric enterobactin transporter FepC)
- PA1922 (TonB-dependent receptor)
- PA4358 (ferrous iron transporter B)

GO term: iron import into cell
The directed movement of iron ions from outside of a cell into the cytoplasmic compartment. This may occur via transport across the plasma membrane or via endocytosis.
Identifier: GO:0033212
Parent terms: is a iron ion transport; is a intracellular iron ion homeostasis; is a establishment of localization in cell
Child terms with annotated genes: iron ion import across plasma membrane (1); siderophore-dependent iron import pathway (35)
